Organism: Canis lupus familiaris
Source: Gene Ontology annotations
Aspect: cellular component
Evidence codes: IBA biological aspect of ancestor; IEA electronic annotation

Genes annotated directly (1):
- PIGM (phosphatidylinositol glycan anchor biosynthesis class M): part of, IBA; IEA

GO term: glycosylphosphatidylinositol-mannosyltransferase I complex
A protein complex that is involved in the transfer of the four mannoses in the GPI-anchor precursor. In yeast S. cerevisiae this complex consists of Pbn1p and Gpi14p and in rat this complex consists of PIG-X and PIG-M.
Identifier: GO:1990529
Parent terms: is a mannosyltransferase complex; is a endoplasmic reticulum protein-containing complex
